GO term: response to toxic substance
Species: Homo sapiens
Database: Gene Ontology annotations
Description: Any process that results in a change in state or activity of a cell or an organism (in terms of movement, secretion, enzyme production, gene expression, etc.) as a result of a toxic stimulus.
Identifier: GO:0009636
Parent terms: is a response to chemical
Child terms with annotated genes: response to herbicide (5); response to mycotoxin (3); response to insecticide (8); response to fungicide (5); cellular response to toxic substance (126); detoxification (156)
Aspect: biological process
Evidence codes: IBA biological aspect of ancestor; IDA direct assay; IEA electronic annotation; IEP expression pattern; TAS traceable author statement

Genes annotated directly (27):
- SLC6A14 (solute carrier family 6 member 14): involved in, IDA PMID:17575980
- CCL5 (C-C motif chemokine ligand 5): involved in, IDA PMID:10841574
- SLC23A1 (solute carrier family 23 member 1): involved in, IDA PMID:17575980
- GLYAT (glycine-N-acyltransferase): involved in, TAS PMID:9202629
- BAX (BCL2 associated X, apoptosis regulator): involved in, IDA PMID:16307838
- MPST (mercaptopyruvate sulfurtransferase): involved in, TAS PMID:9070219; IEA
- NQO1 (NAD(P)H quinone dehydrogenase 1): involved in, TAS PMID:10393963
- TRPM6 (transient receptor potential cation channel subfamily M member 6): involved in, IDA PMID:17575980
- CCL4 (C-C motif chemokine ligand 4): involved in, IDA PMID:10841574
- BPHL (biphenyl hydrolase like): involved in, TAS PMID:7759552
- CES1 (carboxylesterase 1): involved in, TAS PMID:1918003
- SNN (stannin): involved in, TAS PMID:16246365
- DHRS2 (dehydrogenase/reductase 2): involved in, IDA PMID:16685466
- SLC6A4 (solute carrier family 6 member 4): involved in, IDA PMID:17575980
- SLC7A11 (solute carrier family 7 member 11): involved in, IDA PMID:17575980
- SRF (serum response factor): involved in, TAS PMID:12660819
- PON3 (paraoxonase 3): involved in, IBA
- PON1 (paraoxonase 1): involved in, IDA PMID:15772423; IBA
- BCL2 (BCL2 apoptosis regulator): acts upstream of or within, IDA PMID:16717086 | involved in, IDA PMID:16307838
- AHR (aryl hydrocarbon receptor): involved in, IDA PMID:7961644
- SCFD1 (sec1 family domain containing 1): involved in, IEP PMID:15649705
- SLC30A4 (solute carrier family 30 member 4): involved in, IDA PMID:17575980
- BLMH (bleomycin hydrolase): involved in, IBA
- CCL3 (C-C motif chemokine ligand 3): involved in, IDA PMID:10841574
- NHERF4 (NHERF family PDZ scaffold protein 4): involved in, TAS PMID:11950846
- PON2 (paraoxonase 2): involved in, IBA
- AQP10 (aquaporin 10): involved in, IDA PMID:17575980

Genes annotated directly: involved in, IEA (34):
TST, ATF4, RAD51, ADAMTS13, CHUK, DHX15, NEFL, CAT, SCN11A, CLDN1, TTPA, DNMT3A, KCNC2, AIFM1, KCNC1, HSPA9, PRKCA, PENK, CPS1, CDK1, DRD2, MDM2, LCN2, ALAD, LYN,
SLC19A1, CCNB1, ASS1, FOS, GABRB1, GSTP1, PRKCG, GRIA1, CDH1

Further genes annotated to more specific terms (175):
AKR7L ABCC5 RAB29 PNKD HBB CLYBL OSCP1 SLC30A10 MAPDA AQP9 LPO MT2A AUH SESN1 HAGH TXN AKR1B10 SOD1 PCSK1N IPCEF1 ABCB1 LTC4S HBA1 TXNDC2 PXDNL
PRDX5 AADAC CCS MUC2 MT1M SELENOF SLC30A1 GSR GSTO2 PINK1 SUCLG1 KDM6B GSTA5 CLIC2 SLC29A4 ALB PTGS2 RAB40B DUOX2 CERS1 PRKN PRDX3 MT1F EHMT1 SLC15A2
APOE ATP7A AKR1A1 RDH11 GSTM3 MT1H MGST2 APOA4 TXNRD1 ALDH3A1 MT3 EDN1 SLC47A1 PRDX2 ALAS1 GPX5 MT1X AIFM2 NXN SRXN1 MB SLC17A3 ADH4 PXDN AQP8
MT4 MT1HL1 CPOX GSTA2 PRKCE PARK7 SELENOT TRPA1 SELENOS AKR7A3 MT1DP CLIC1 SOD2 CYP1A1 INHBB ABCB6 HTRA2 ESD PRDX6 GPX3 RDH12 ABCG1 ATP7B GSTM1 MT1E
MGST3 ALDH1A1 SOD3 FIS1 MT1G MT1B SLC47A2 OPRD1 SCN2B KDM5B MAP1B ADK MGST1 SUCLA2 CES2 UBA52 PRDX4 CP ALOX5AP GSTM2 AKR7A2 PGP GSTT1 UGT1A7 LANCL1
PRXL2A PTGES MTARC1 EPX GPX7 UBIAD1 GPX2 CYGB RALBP1 EDNRA GSTZ1 SLC67A1 GSTO1 UGT1A4 UGT1A10 TP53INP1 NFE2L2 TXNRD3 PDZK1 GSTA1 GPX8 PTGS1 UGT2B10 SRD5A1 ABCG2
FABP1 TNF GSTK1 MTARC2 AMBP GPX1 ALDH2 MPO PTPN13 APOM SESN2 MT1L PRDX1 SLC11A1 SLC39A8 SLC22A2 TPO FECH GPX6 ADH5 MT1A NOS3 GATD1 TXNRD2 GPX4
